Organism: Homo sapiens
Source: Enrichr library PFOCR Pathways 2023
Set type: genes read from a pathway figure of a published paper
Resource: https://pfocr.wikipathways.org/

Genes (18):
- ATF4 (activating transcription factor 4)
- CCND1 (cyclin D1)
- CCND2 (cyclin D2)
- CCND3 (cyclin D3)
- CDK1 (cyclin dependent kinase 1)
- CREB3 (cAMP responsive element binding protein 3)
- DUSP1 (dual specificity phosphatase 1)
- DUSP2 (dual specificity phosphatase 2)
- E2F2 (E2F transcription factor 2)
- HRAS (HRas proto-oncogene, GTPase)
- KIT (KIT proto-oncogene, receptor tyrosine kinase)
- MAP2K1 (mitogen-activated protein kinase kinase 1)
- MAPK1 (mitogen-activated protein kinase 1)
- MAPK3 (mitogen-activated protein kinase 3)
- PRKACA (protein kinase cAMP-activated catalytic subunit alpha)
- PRKACB (protein kinase cAMP-activated catalytic subunit beta)
- PTPN2 (protein tyrosine phosphatase non-receptor type 2)
- RAP1B (RAP1B, member of RAS oncogene family)

Gene list: PMC6463920 F6
Study: PMC6463920
